Organism: Homo sapiens
Source: miEAA, GO Annotations indirect mature

microRNAs (336):
hsa-miR-1468-3p, hsa-miR-216b-5p, hsa-miR-455-3p, hsa-miR-6833-5p, hsa-miR-155-5p, hsa-miR-520h, hsa-miR-510-5p, hsa-miR-34a-5p, hsa-miR-5698, hsa-miR-3124-3p, hsa-miR-34a-3p, hsa-miR-6843-3p, hsa-miR-3662, hsa-miR-548at-5p, hsa-miR-6884-5p, hsa-miR-873-3p, hsa-miR-4477b, hsa-miR-6757-5p, hsa-miR-548aa, hsa-miR-30e-3p, hsa-miR-126-3p, hsa-miR-3976, hsa-miR-138-5p, hsa-miR-320a-3p, hsa-miR-1252-3p,
hsa-miR-758-3p, hsa-miR-4668-5p, hsa-miR-6715a-3p, hsa-miR-6730-5p, hsa-miR-557, hsa-miR-3922-5p, hsa-miR-3189-5p, hsa-miR-363-3p, hsa-miR-195-3p, hsa-miR-6790-3p, hsa-miR-215-5p, hsa-miR-3616-3p, hsa-miR-1238-3p, hsa-miR-485-5p, hsa-miR-6893-5p, hsa-miR-373-5p, hsa-miR-548g-5p, hsa-miR-7-5p, hsa-miR-4524b-5p, hsa-miR-5010-5p, hsa-let-7c-5p, hsa-miR-6870-5p, hsa-miR-155-3p, hsa-miR-5681a, hsa-miR-1307-3p,
hsa-miR-1182, hsa-miR-1277-5p, hsa-miR-16-2-3p, hsa-miR-7160-5p, hsa-miR-6735-5p, hsa-miR-877-3p, hsa-miR-6501-3p, hsa-miR-6778-3p, hsa-miR-490-5p, hsa-miR-3622b-5p, hsa-miR-331-3p, hsa-miR-3201, hsa-miR-199a-5p, hsa-miR-548t-3p, hsa-miR-5582-3p, hsa-miR-625-5p, hsa-miR-32-5p, hsa-miR-204-5p, hsa-miR-449b-3p, hsa-miR-4735-5p, hsa-miR-548az-3p, hsa-miR-105-5p, hsa-miR-1910-3p, hsa-miR-630, hsa-miR-5584-3p,
hsa-miR-7111-5p, hsa-let-7e-5p, hsa-miR-548f-5p, hsa-miR-6511a-5p, hsa-miR-3658, hsa-miR-7973, hsa-miR-148b-5p, hsa-miR-4757-5p, hsa-miR-497-3p, hsa-miR-339-5p, hsa-miR-3910, hsa-miR-940, hsa-miR-590-3p, hsa-miR-218-5p, hsa-miR-593-3p, hsa-miR-1304-3p, hsa-miR-371a-5p, hsa-miR-4753-5p, hsa-miR-548x-5p, hsa-miR-30b-5p, hsa-miR-512-5p, hsa-miR-4501, hsa-miR-371b-5p, hsa-miR-451a, hsa-miR-128-3p,
hsa-miR-192-5p, hsa-miR-374b-3p, hsa-miR-3678-3p, hsa-miR-30c-5p, hsa-miR-7843-3p, hsa-miR-6874-3p, hsa-miR-708-3p, hsa-miR-200c-3p, hsa-miR-181b-5p, hsa-miR-181a-2-3p, hsa-miR-548n, hsa-miR-4699-3p, hsa-miR-5186, hsa-miR-3606-5p, hsa-miR-22-3p, hsa-miR-3663-5p, hsa-miR-802, hsa-miR-6759-3p, hsa-miR-132-3p, hsa-miR-4477a, hsa-miR-548e-3p, hsa-miR-1-3p, hsa-miR-4695-5p, hsa-miR-6807-5p, hsa-miR-650,
hsa-miR-142-5p, hsa-miR-543, hsa-miR-548o-3p, hsa-miR-640, hsa-miR-1323, hsa-miR-4433b-5p, hsa-miR-670-3p, hsa-miR-6834-3p, hsa-miR-496, hsa-miR-6818-3p, hsa-miR-4426, hsa-miR-376a-5p, hsa-miR-3911, hsa-miR-495-3p, hsa-miR-373-3p, hsa-miR-487b-3p, hsa-miR-6791-3p, hsa-miR-4665-5p, hsa-miR-1183, hsa-miR-4658, hsa-miR-616-5p, hsa-miR-5695, hsa-miR-4428, hsa-miR-6124, hsa-miR-5011-5p,
hsa-miR-10b-5p, hsa-miR-212-5p, hsa-miR-6840-3p, hsa-miR-548l, hsa-miR-4659b-3p, hsa-miR-6808-5p, hsa-miR-217-5p, hsa-miR-4786-3p, hsa-miR-2116-5p, hsa-miR-4791, hsa-miR-377-5p, hsa-miR-6845-3p, hsa-miR-665, hsa-miR-19b-3p, hsa-miR-508-3p, hsa-miR-4478, hsa-miR-367-3p, hsa-miR-548as-3p, hsa-miR-205-3p, hsa-miR-7-2-3p, hsa-miR-4257, hsa-miR-4323, hsa-miR-6875-3p, hsa-miR-125b-2-3p, hsa-miR-6895-3p,
hsa-miR-7856-5p, hsa-miR-2467-3p, hsa-miR-507, hsa-miR-2682-5p, hsa-miR-4662b, hsa-miR-30d-5p, hsa-miR-515-5p, hsa-miR-449c-5p, hsa-miR-6086, hsa-miR-506-3p, hsa-miR-3161, hsa-miR-23b-3p, hsa-miR-599, hsa-miR-4433a-5p, hsa-miR-3190-3p, hsa-miR-3935, hsa-miR-372-5p, hsa-miR-4698, hsa-miR-4525, hsa-miR-6771-5p, hsa-miR-30a-3p, hsa-miR-598-3p, hsa-miR-3929, hsa-miR-6848-3p, hsa-miR-124-3p,
hsa-miR-28-3p, hsa-miR-548ar-3p, hsa-miR-561-3p, hsa-miR-449a, hsa-miR-548ax, hsa-miR-4421, hsa-miR-520c-3p, hsa-miR-4722-5p, hsa-miR-5002-5p, hsa-miR-519d-5p, hsa-miR-4463, hsa-miR-30d-3p, hsa-miR-6790-5p, hsa-miR-9-5p, hsa-miR-324-5p, hsa-miR-548f-3p, hsa-miR-4723-5p, hsa-miR-548ao-5p, hsa-miR-1200, hsa-miR-19a-3p, hsa-miR-26a-5p, hsa-miR-4638-5p, hsa-miR-181c-5p, hsa-miR-577, hsa-miR-92a-3p,
hsa-miR-4742-3p, hsa-miR-6878-3p, hsa-miR-6077, hsa-miR-7-1-3p, hsa-miR-6813-3p, hsa-miR-548aj-5p, hsa-miR-8054, hsa-miR-5690, hsa-miR-92b-3p, hsa-miR-6792-5p, hsa-miR-378a-5p, hsa-miR-221-3p, hsa-miR-26b-5p, hsa-miR-4647, hsa-miR-3173-3p, hsa-miR-4252, hsa-miR-3659, hsa-miR-4253, hsa-miR-5584-5p, hsa-miR-4717-5p, hsa-miR-30a-5p, hsa-miR-488-3p, hsa-miR-216a-5p, hsa-miR-6499-3p, hsa-miR-548ay-3p,
hsa-miR-1245a, hsa-miR-1827, hsa-miR-127-5p, hsa-miR-6856-5p, hsa-miR-3168, hsa-miR-548a-3p, hsa-miR-4740-3p, hsa-miR-1275, hsa-miR-6890-3p, hsa-miR-6862-5p, hsa-miR-4768-3p, hsa-miR-7854-3p, hsa-miR-4474-5p, hsa-miR-199b-5p, hsa-miR-5001-3p, hsa-miR-3942-3p, hsa-miR-4328, hsa-miR-7844-5p, hsa-miR-548ap-3p, hsa-let-7b-5p, hsa-miR-30e-5p, hsa-miR-510-3p, hsa-miR-100-5p, hsa-miR-513b-3p, hsa-miR-606,
hsa-miR-5684, hsa-miR-8079, hsa-miR-6873-5p, hsa-miR-3612, hsa-miR-1224-3p, hsa-miR-4524a-5p, hsa-miR-6513-3p, hsa-miR-34b-5p, hsa-miR-4324, hsa-miR-6744-3p, hsa-miR-6134, hsa-miR-6758-5p, hsa-miR-548k, hsa-miR-5699-3p, hsa-miR-6808-3p, hsa-miR-7977, hsa-miR-7853-5p, hsa-miR-3714, hsa-miR-16-1-3p, hsa-miR-4761-3p, hsa-miR-613, hsa-miR-519e-5p, hsa-miR-4775, hsa-miR-4659a-3p, hsa-miR-5688,
hsa-miR-3973, hsa-miR-6741-3p, hsa-miR-6891-5p, hsa-miR-4684-5p, hsa-miR-544b, hsa-miR-548av-5p, hsa-miR-1178-5p, hsa-miR-6732-3p, hsa-miR-133b, hsa-miR-6821-3p, hsa-miR-29c-3p, hsa-miR-5681b, hsa-miR-6510-5p, hsa-miR-4797-3p, hsa-miR-449b-5p, hsa-miR-10a-5p, hsa-miR-548aw, hsa-miR-10b-3p, hsa-miR-6829-3p, hsa-miR-203a-3p, hsa-miR-4649-3p, hsa-miR-25-3p, hsa-miR-651-3p, hsa-miR-1225-3p, hsa-miR-6516-5p,
hsa-miR-4457, hsa-miR-6505-5p, hsa-miR-4635, hsa-miR-6836-3p, hsa-miR-548at-3p, hsa-miR-6746-5p, hsa-miR-4284, hsa-miR-206, hsa-miR-520g-3p, hsa-miR-181a-5p, hsa-miR-574-5p

microRNA set: phosphatase inhibitor activity (GO:0019212)
